Organism: Danio rerio
Source: Gene Ontology annotations
Aspect: biological process
Evidence codes: ISS sequence or structural similarity

Genes annotated directly (1):
- tent2 (terminal nucleotidyltransferase 2): involved in, ISS

GO term: negative regulation of miRNA catabolic process
Any process that stops, prevents or reduces the frequency, rate or extent of miRNA catabolic process.
Identifier: GO:2000626
Synonyms: negative regulation of microRNA catabolic process
Parent terms: is a negative regulation of RNA catabolic process; is a regulation of miRNA catabolic process; is a negative regulation of miRNA metabolic process
Regulates: negatively regulates miRNA catabolic process
